Organism: Bos taurus
Source: Gene Ontology annotations
Aspect: cellular component
Evidence codes: IBA biological aspect of ancestor

Genes annotated directly (1):
- SWSAP1 (SWIM-type zinc finger 7 associated protein 1): part of, IBA

GO term: Shu complex
A protein complex involved in error-free DNA post-replication repair (PRR). In Saccharomyces cerevisiae the complex contains Csm2p, Psy3p, Shu1p, and Shu2p.
Identifier: GO:0097196
Parent terms: is a protein-containing complex
